Disease: Hairy cell leukemia variant
Species: Homo sapiens
Database: Orphanet rare diseases and associated genes
Description: A rare, malignant splenic B-cell lymphoma/leukemia characterized by circulating abnormal lymphocytes with intermediate morphology between prolymphocytes and hairy cells with positive expression of CD11c and negative expression of CD25, CD123 and the BRAFV600E mutation. Manifestations include splenomegaly, elevated white blood cell (WBC) count, hyper-cellular bone marrow and anemia/thrombocytopenia, but no monocytopenia.
Identifier: ORPHA:300878
Parent terms: is a Indolent B-cell non-Hodgkin lymphoma

Associated genes (1):
- IGHV4-34 (immunoglobulin heavy variable 4-34): major susceptibility factor, PMID:21599610 PMID:19745070
